Organism: Escherichia coli K-12
Source: Gene Ontology annotations
Aspect: molecular function
Evidence codes: IDA direct assay; IEA electronic annotation

Genes annotated directly (1):
- rutF: enables, IDA PMID:20369853; IEA

GO term: FMN reductase (NADH) activity
Catalysis of the reaction: FMNH2 + NAD+ = FMN + NADH + 2 H+.
Identifier: GO:0052874
Synonyms: NADH dehydrogenase (FMN) activity
Parent terms: is a FMN reductase [NAD(P)H] activity
